Disease: Cat eye syndrome
Species: Homo sapiens
Database: DisGeNET, all sources
UMLS: C0265493
Class: Disease or Syndrome

Score 0.3 or more (1):
CECR

Score below 0.1, mostly text-mined (31):
TBX1, DGCR, ADA2, ATP6V1E1, BID, CECR7, STS, BCR, CHAT, MAP3K8, DMBT1, FGB, IGLC1, IGLC2, IGLC3, IGLC4, IGLC5, IGLC6, IGLV@, SMAD2, SMAD3, SMAD7, PIK3CA, PVALB, SULT1E1,
TNF, CECR2, IGHV1-12, BMS1P20, SF3B2, IGLL5
